Relations of Homo sapiens TAF11 in curated interaction databases, through Pathway Commons

TAF11 interacts with ACTB (BioGRID) [PMID 15502823]; APP (BioGRID) [PMID 21832049]; APPBP2 (IntAct/BioGRID) [PMID 25416956, 32296183]; BRD3 (BioGRID) [PMID 31753913]; CCNA2 (IntAct/BioGRID) [PMID 26496610]; CPSF1 (HPRD) [PMID 9311784]; ELAVL1 (BioGRID) [PMID 19322201]; GTF2B (BioGRID) [PMID 9159119]; GTF2E1 (BioGRID) [PMID 9159119]; GTF2F1 (BioGRID) [PMID 9159119]; H3-4 (BioGRID) [PMID 17884155, 20850016]; HNF4A (BIND) [PMID 14988562]; KPNB1 (IntAct/BioGRID) [PMID 26496610]; LZTR1 (IntAct/BioGRID) [PMID 20211142]; MAGEA9 (BioGRID) [PMID 33961781]; MAGEA9B (BioGRID) [PMID 33961781]; MED26 (IntAct/BioGRID) [PMID 21729782]; MYH7 (IntAct/BioGRID) [PMID 26496610]; NFYA (BioGRID) [PMID 11689552]; NFYB (BioGRID) [PMID 11689552]; NFYC (BioGRID) [PMID 11689552]; PIBF1 (BIND) [PMID 9695952]; POLR2A (BioGRID) [PMID 9159119, 15502823]; RAB4B (IntAct/BioGRID) [PMID 26496610]; RELA (BioGRID/HPRD) [PMID 9584164].
TAF11 interacts with RXRA (HPRD) [PMID 8670810]; RXRB (HPRD) [PMID 8670810]; SLC30A9 (BIND) [PMID 9695952]; SPATA25 (BioGRID) [PMID 33961781]; SPRTN (BioGRID) [PMID 33567341]; TAF1 (BIND/DIP/BioGRID/HPRD) [PMID 12808131, 14580349, 23292512, 29111974]; TAF10 (IntAct/DIP/BioGRID/HPRD) [PMID 7729427, 14580349, 23292512, 29111974]; TAF12 (DIP/BioGRID) [PMID 7729427, 29111974, 33961781]; TAF13 (BIND/IntAct/DIP/BioGRID/HPRD) [PMID 7729427, 9695952, 23292512, 29111974]; TAF15 (BioGRID) [PMID 9488465]; TAF2 (BioGRID/HPRD) [PMID 14580349, 29111974]; TAF3 (DIP/BioGRID) [PMID 23292512, 29111974, 33961781]; TAF4 (DIP/BioGRID) [PMID 23292512, 29111974]; TAF4B (BioGRID) [PMID 29111974]; TAF5 (DIP/BioGRID/HPRD) [PMID 9045704, 14580349, 23292512, 29111974]; TAF6 (DIP/BioGRID/HPRD) [PMID 14580349, 23292512, 29111974]; TAF7 (DIP/BioGRID/HPRD) [PMID 14580349, 23292512, 29111974]; TAF7L (IntAct/BioGRID) [PMID 28514442, 33961781]; TAF8 (IntAct/DIP/BioGRID/HPRD) [PMID 14580349, 23292512, 28514442, 29111974, 33961781]; TAF9 (BioGRID) [PMID 29111974]; TAF9B (BioGRID) [PMID 29111974]; TBP (IntAct/DIP/BioGRID) [PMID 7729427, 8670810, 9153318, 9603525, 10591645, 17375202 and 4 more]; THRA (BioGRID) [PMID 10744685]; TRIM24 (BioGRID/HPRD) [PMID 9632676]; TSNAX (IntAct/BioGRID) [PMID 26496610].
TAF11 interacts with VDR (BioGRID) [PMID 10744685]; WDR5 (BioGRID) [PMID 32076268]; ZCCHC10 (BioGRID) [PMID 33961781].
TAF11 is in a complex with GTF2A1 (CORUM) [PMID 2247058]; GTF2A2 (CORUM) [PMID 2247058]; GTF2B (CORUM) [PMID 2247058]; TAF1 (IntAct/CORUM) [PMID 2247058, 7729427, 8663456, 8858156, 8890175, 9045704 and 15 more]; TAF10 (IntAct/CORUM) [PMID 2247058, 7729427, 8663456, 8858156, 8890175, 9603525 and 13 more]; TAF12 (IntAct/CORUM) [PMID 2247058, 7729427, 8663456, 8858156, 8890175, 9045704 and 14 more]; TAF13 (IntAct/CORUM) [PMID 2247058, 7729427, 8858156, 8890175, 9603525, 9695952 and 11 more]; TAF15 (CORUM) [PMID 8890175]; TAF2 (IntAct/CORUM) [PMID 2247058, 9695952, 9836642, 10591645, 12237304, 14681455 and 8 more]; TAF3 (IntAct/CORUM) [PMID 2247058, 9695952, 12237304, 14681455, 16531235, 19308322 and 5 more]; TAF4 (IntAct/CORUM) [PMID 2247058, 7729427, 8663456, 8858156, 8890175, 9603525 and 14 more]; TAF4B (IntAct/CORUM) [PMID 8858156, 9695952, 12237304, 14681455, 16531235, 19308322 and 5 more]; TAF5 (IntAct/CORUM) [PMID 2247058, 7729427, 8663456, 8858156, 8890175, 9045704 and 15 more]; TAF6 (IntAct/CORUM) [PMID 2247058, 7729427, 8663456, 8858156, 8890175, 9045704 and 15 more]; TAF7 (IntAct/CORUM) [PMID 2247058, 7729427, 8663456, 8858156, 8890175, 9603525 and 12 more]; TAF8 (IntAct) [PMID 9695952, 12237304, 14681455, 16531235, 19308322, 23292512 and 4 more]; TAF9 (IntAct/CORUM) [PMID 2247058, 7729427, 8663456, 8858156, 8890175, 9045704 and 15 more]; TAF9B (CORUM) [PMID 15899866]; TBP (IntAct/CORUM) [PMID 2247058, 7729427, 8663456, 8858156, 8890175, 9045704 and 15 more].